Organism: Homo sapiens
Source: Enrichr library Rummagene kinases
Set type: gene sets mined from supplementary tables of open-access papers
Resource: https://rummagene.com/

Genes (1002):
OR4F17 METTL22 HHIPL1 NFIB SPNS2 GTPBP6 EEF2 LTA4H DAPK1 WDPCP GSDMD TECPR1 BCOR ALDH3A2 AP2A1 PUS3 TBC1D32 ABCC10 TRIM8 CADPS2 NACC2 TOM1L1 TIAL1 GPATCH3 FHL1
TRIM25 KIAA1328 PRKCH PURA NT5C NEDD4 RELB TLN1 PRADC1 SSBP4 CHERP NBEAL1 TEAD4 PHLDA3 PNPO CSF1 CLNS1A DYSF EPHX1 FBLN7 ISOC2 DNAJB5 GET4 SREBF2 TMEM87B
TASOR FYCO1 PLAT RRM2B SH3TC1 OR4F5 CREB5 SRPK2 PPM1G PTMA ZXDB CXCL2 ADGRE5 ACADS P2RX7 CTSB ENTPD6 VWCE EPHB4 GBP2 MOB3A OR4F4 NR2F1 S100A3 SBF1
CHEK2 CRAT PSMB9 ALX1 ARHGAP12 RNF168 SAMSN1 COLEC12 SULT1A4 COL4A6 NFATC2 COL13A1 PTEN GRB10 CD24 CLEC3B SLX1A BORCS5 SLX1B CCAR1 COPG2 NRGN KLF9 ABTB2 EPS15L1
EZR AHNAK2 ISOC1 ZNF606 TNIP1 PPIF EXOC6B THEMIS2 FBN2 TCAF2C BCAM PNMA2 TOP1MT DHCR24 TSC22D1 EXOSC4 GDF7 CCDC69 ZNG1F TBC1D1 GEN1 CTU1 WASF1 RANGAP1 DIPK1B
SNX30 NEDD9 TSPAN5 OGFR GBGT1 MSH6 DCUN1D4 DDR2 PHF19 RAB29 NFE2L3 ZNF282 RNH1 DPP4 TRAF7 FST EGFR SART3 NOP14 UFSP2 HSD17B14 NPAS2 LRRC36 DNAJB4 DOK5
COTL1 MYL6B RRP1 HTR1D ZP3 DSN1 KSR2 NCOR2 KLHDC8B LIMS2 PSMB10 GADL1 MMRN1 MRE11 MYOF AEN PTGR3 ANO2 NAAA PABPC1 SREK1 ZNF598 TOP2B CHTF8 EFNB3
PSMB8 NME3 TLE3 GALNT7 SERPIND1 ABLIM3 RFLNB UBE2L6 NEIL2 GPR37 MTERF1 TPM2 FBLN2 MAPK12 PRR5L CYBA FBXO44 MIER1 MT1X RPS6KB2 ME3 PCDHGB6 PPP1R12C BMAL2 PPM1F
ECI2 EVA1A STRIP2 ZGRF1 POFUT4 INTS1 LRP3 FARS2 MAVS CDC25B THOC5 FRMD4A ME1 POMK IGF2BP2 ACTR6 CXCL11 WRAP73 RAB33B HENMT1 DNAAF4 SERGEF SOX12 OSBPL3 PCDHB5
CRACR2B S1PR3 ATP13A2 AFDN FDFT1 ADGRE2 PIGL THOP1 ERBB2 ANPEP SNX5 PTX3 LETM1 FADS2 ITGA3 TCF3 IL17RC GBP3 TAF3 TSHZ1 SAMD12 EIF3CL FGF2 ANO10 MCM5
TUSC3 COL6A1 ARHGAP10 DGKZ CBR3 RUVBL2 USP18 APOBEC3B OSGIN2 GSTZ1 TIPE1 BCAR1 ZFYVE9 SLC12A9 ULK4 CD47 NT5E RBM25 RNF125 FKBP10 FKBP11 RBM24 COX15 CTU2 AP3D1
RPL3 DYM LRPPRC MX2 C2CD2 TBC1D8B TBCD PTGS1 IPO5 CCDC22 RAPGEF3 AARS1 PARP12 PCDH10 ARHGAP20 BRD9 PIGP ZMAT3 FCSK MRPS16 SLC27A3 NR2F2 LY6E CCNF TWIST2
TATDN2 ZNF718 CALML4 SCARB1 AMDHD2 RAC2 ZNF467 MTHFS USP41P ZNG1B RPL27A KIF1C NET1 CINP SKIC2 PRRT3 TNIK SHISA9 ESF1 PUS7L PLAC9 DDX49 IMPDH2 MALT1 PER3
IPPK TCAF2 TCF15 WDR73 SLC47A2 C1RL PAQR4 ZNF317 METAP2 APOL6 PRMT7 NUP155 DPYSL3 SYS1 G6PD KCTD2 MOV10 ZBTB17 ZNF732 NIPSNAP1 STIM1 MT2A ALDH1A2 CIZ1 BLOC1S6
ZXDA MAST3 PNPLA6 SLC9A8 CPT1A MED16 ZNF791 TPCN1 RAB11FIP5 DENND1A MICAL1 PHYKPL DNASE1L3 MCC CNTROB SORD SYNGAP1 ACER2 ABCC4 MPP1 HIC1 TRIM24 SYT14 NRDE2 JARID2
GPATCH4 CHP1 ZNF708 DCAF4 CORO1C CXCL1 INKA2 RPE NFKBIE GRK3 DMAC1 NLE1 METTL16 ZNG1A CENPV KLHL5 APOL3 AGBL5 TRIM7 ZNG1E MAP2K7 RECQL5 ANKRD12 PITRM1 MXRA8
ANXA11 CENPQ FLNC GABARAPL1 FSIP2 SLC12A2 TAP1 ANKRD26 PIK3CG TMEM200A OSBPL2 SLC15A3 GULP1 RIMKLB PLEKHG4 SSBP2 F2RL1 RABEP2 GAB1 ITPRIP FZD4 FLI1 ADAMTS1 HMGN2 APOBEC3F
HOXD1 NAP1L5 ZNF490 COL18A1 TXNRD2 CNP F2RL3 MRPL38 IFT27 GAK PLCB3 THUMPD3 BIN1 MAP2K2 SOX4 MSMO1 WDR25 RABL6 DUSP7 TMEM156 ZNF90 SULT1A2 APOBEC3D GCKR RAB13
NOG PRKAR2B SUSD1 KLF4 FCHO1 SLC25A3 TIMP1 PSME2 EDIL3 FAM174B RPL22L1 SLC48A1 DROSHA ARHGAP28 CWF19L2 ACP5 PTPN4 MFNG CARD10 LMNA AMOT VPS18 FAH MRPL35 ETFBKMT
NMNAT3 ABCB1 TMEM237 EIF4G1 GAPDH EHBP1L1 CBX6 APOBEC3G WNK4 RNF169 HMBOX1 BMPR2 REPS1 MRPS6 CD99L2 AFTPH COL6A2 ERCC2 BCL2L1 MLLT1 HOXB7 FLYWCH1 ECHDC3 ETS2 TAP2
RPIA TNFRSF14 IPO4 HFE ITPR3 CRTAC1 ENTREP3 ACOX3 CFAP54 MAPK11 ARHGAP6 PACC1 TACC2 HEBP1 TPRN TNFRSF1A NLRC3 GBP1 ULK3 PPP1R16A ZNF652 LLGL1 MAPRE3 NMT1 HMOX1
HSPD1 KNOP1 ANKRD55 RDH10 PLA2G4A NUP133 JAG1 KDM1A GPC1 TIMP3 IRF2BPL RSRP1 PRPH2 CALM3 SLC35E4 TSPAN13 TBC1D2 IFT57 ZCCHC2 EPB41 TGM2 EPHB1 FLOT2 CCDC66 DCAF4L2
LRRC8D PDLIM1 NOP53 ENKUR TNFAIP2 TNFSF18 NBAS GBX2 ZNF728 RPUSD1 PSD3 TCF25 MTCH2 QPCT TOMM7 PALM SLC40A1 SLC12A7 IRF6 ARHGEF17 ARHGAP25 GGT5 RPS3 SACK1G ZNF219
POLR3G LYRM1 SQLE PTDSS2 ZNG1C NXPE3 PHYHIP TRIP6 RXRA FGFR3 EVI5L TACSTD2 CTSS NHERF2 TTC27 TBL3 RAI1 LRRC32 RNASEH2A FAM131A CAVIN2 NELFE EEF1AKMT3 EPHB2 STK32C
OPHN1 TACC3 CHD1L MARCHF2 SLIT2 BAG2 EIF2B4 AGFG2 DTL MAP4K4 GABARAPL3 CDKN2C PRPF6 DCAF8 TMEM106C CD14 DYNC2I2 MRAS COQ8A SYTL3 ARL6 TMEM171 HDAC7 AXL CYP51A1
ZNF726 CGNL1 SQOR TST TCF19 CCDC91 TOP1 FNDC4 RETREG3 SEPTIN9 CHIC2 KCNN4 EXOC4 SLX9 LIPG FOXRED1 RAB34 ICAM2 HGH1 FDXR CAMK1 MR1 LGALS3BP PCM1 NPEPL1
DIAPH1 DERPC MX1 KCND1 TMOD1 ABI3 CLDN11 METTL26 DEAF1 GFER RASIP1 DKK2 EBP PLTP PABPC3 GPRIN3 PIP4K2C ARMC5 RPS6KA6 YBX3 HOXA11 NUP43 CEP131 IFI35 B3GNT9
GNL3L EFNB1 DDAH1 HSPB6 IMP4 ELAPOR2 GOLPH3L AHCY MEPCE HSP90AA4P EIF5B GPR75-ASB3 RIPK3 ECHDC2 DNAJB12 SMARCA4 TBC1D24 ADAM19 SMC2 HEY2 ZNF438 FLNA AVEN CEBPB LXN
SLC9A7 PCDHGB5 NQO1 SULT1A3 ANKRD33B PROB1 YIPF2 ATP9B AGMO SEMA3A PCSK5 CDC25A CA12 TSPYL1 KIAA0930 IGF2 PSME4 ABCC9 FGGY ISG20 L3HYPDH EHBP1 FOXF1 PRKG1 RFTN1
EEA1 ITGB8 PRR7 CXCR4 CDCA5 COL12A1 TTC12 MTDH FTL NNT RCN1 ELOF1 KLF2 ZBTB7B IFIT2 TSPAN4 A1BG LDLRAP1 PLGRKT CEMIP2 DMAP1 GALNT6 TRIM56 PLEKHA6 DAPK2
TMEM44 REXO4 ODF2L RNF144B CCNG1 DCAF4L1 RPS2 FGD5 RALA CSNK2A2 CXCL3 PTP4A2 BCL2 EIF3C FAM111A MRPL11 SLC47A1 PDLIM3 ARHGAP23 MAP2K3 GPRC5B EHD1 POLR2M APOL1 RPS6
TMEM65 GCA ALDH9A1 PEX26 CCDC25 PLK2 TRIM37 CHD4 RSF1 MORC2 GTF2IRD1 TKT ISYNA1 DDX54 TP53I11 NF2 VAV2 RSAD1 CHSY3 APOBEC3H AMFR PFN2 TXLNA CC2D1A GTF2F1
NOP9 ZNF716 FAM110B ATRX ZNF117 CAMKK1 MEIS2 EGFL7 PTPA MLLT11 TMEM212 TGFBR3 GSTM3 MAP7D3 ALPK1 ADAMTS12 XPNPEP3 PTPRS POP7 PLA2R1 FGD6 ERCC1 TOE1 VIPR1 NES
MTMR12 FZD5 SULT1A1 EDA2R ACSF3 ANKS6 HSP90AA1 ERGIC1 MAMLD1 CCT6A ABCA3 GPR173 CTSK MAP3K8 LRRC42 MORC4 PRTG GPI NUPR1 PCNX3 SP100 RFT1 DTNA PLD6 MVK
PLEKHF1 CCDC24 GSE1 SMAGP SORBS1 ECSIT FBXO2 CCDC188 UBR4 THAP7 ZNF418 ASB3 PALM2AKAP2 EPM2A LOXL1 TAPBP SPOCK1 GCNT2 CRLF1 LENG9 SND1 WARS2 RIN1 TSPYL6 ARAP1
LPIN1 RBM10 NFIC UBQLN4 FMNL2 MILR1 NVL VPS51 KAZN PKN1 GRB14 IFIT1 RPL12 IGFBP6 WDR53 RPUSD4 TMCO4 MBD2 RAD50 ANP32B ZNF277 ADGRG6 IGFBP3 ZFP64 INSIG1
MEST KRT18 ASCC3 ZNF595 GPX3 RPEL1 KPNA2 SEMA4B CUL4B KBTBD11 ZCCHC24 TIMM9 ESM1 LBH NRG1 TARS2 SCRIB SDC4 ODC1 UCP2 SDC1 CAVIN1 FEN1 BOP1 RPL4
PDGFC NOX4 APOL4 PDGFB LRP4 FAM53B INPP5A LRFN4 APOL2 CAV1 TAOK3 TRIM44 AIG1 ATL1 KCNK6 MAOA EXOC3 LPCAT1 PARD3 TUFT1 MSH3 IFIT1B ANP32E ATIC C1QTNF6
ALDH4A1 TRAPPC9 HEXIM2 CTDSPL ELP1 ASS1 MICALL1 SIAE ORC4 MFAP2 SIPA1 FLII PHLDB2 FOXP1 SEMA3F TOR4A DHRS3 CSNK1A1 PLEKHO2 ASB8 SNX24 ELP2 MROH1 PPIG LSM8
ARL4C USP1 GIT1 MDM2 EPRS1 HES1 STMN3 ASAH1 RAN DOK3 PYGL AP3M2 APLN FBXW7 HMGA1 ARL4D RNF19B GEMIN4 HOMER1 FBXL19 PTGR1 FUT8 SIGIRR SARM1 KATNA1
GGT7 LRP5

Gene list: PMC9640600-42003 2022 4169 MOESM10 ESM.xlsx-ECFC - BMPR2 Mutants Normox-SYMBOL BMPR2
Study: PMC9640600
